# Delinquent behavior

Organism: Homo sapiens
Source: Enrichr library DisGeNET
Set type: genes associated with a disease
Resource: https://www.disgenet.org

Genes (9):
ACE, BDNF, CTNNBL1, DBI, DRD2, DRD4, MAOA, PRM3, SLC6A4
